Organism: Homo sapiens
Source: Enrichr library Rare Diseases AutoRIF Gene Lists
Set type: genes associated with a disease
Resource: https://amp.pharm.mssm.edu/geneshot/

Genes (101):
POGZ DMD MMUT MACROD2 WDR5 ABCB11 UBC POMC CITED2 PRMT7 MAF EFTUD2 MECP2 TNFRSF13B HNRNPK GLI3 EGFR MYH6 NES IRF6 ZEB2 ROCK2 JAG1 KAT6B NPS
HOXA5 BRAF MAMDC2 JAKMIP1 SMS KMT2A TERF2IP TGFBR1 PRMT5 MAP2K2 SOX3 CD19 KDM5C GRIN1 RAP1B SMC5 NF2 SOX2 TRPM3 CASR TRPM2 RBBP5 MBP SHROOM3 MYO1F
KMT2D GHSR MYH3 ZFPM2 HP CASK ATRX HOXC6 KLF9 MOS DPY30 TRIO CD4 CD27 MYO5B SEPTIN9 KDM6A FLRT3 ASXL1 CHD7 ME2 KANSL1 HUWE1 SCN1A ERCC4
RAF1 FAU UTY MVP TGFBR2 PAXIP1 NCOA6 CHUK MTOR NAV1 KDM1A SETD1A ABCC2 ASH2L HESX1 AICDA GLDC KMT2C SRL CAV2 IGFBP3 ANKRD11 RAI1 RAP1A ANG
FRY

Gene list: Kabuki syndrome
